Organism: Homo sapiens
Source: Harmonizome dataset GeneRIF Biological Term Annotations
Set type: biological term
Association: gene-biological term associations from literature-supported statements describing functions of genes
Measurement: association by literature curation

Genes (10):
ACSS2, ADH1B, ALDH3B1, APP, FTO, GGT1, HLA-DMA, HLA-DMB, PTGS2, TXNRD1

Gene list: oxidize
